# Dp Thymocyte (id:170)

Organism: Homo sapiens
Source: Enrichr library HuBMAP ASCT plus B augmented w RNAseq Coexpression
Set type: marker genes of a cell type
Resource: https://hubmapconsortium.github.io/ccf-asct-reporter/

Genes (112):
- LSP1 (lymphocyte specific protein 1)
- CD48 (CD48 molecule)
- CD7 (CD7 molecule)
- CD8A (CD8 subunit alpha)
- IKZF1 (IKAROS family zinc finger 1)
- PARVG (parvin gamma)
- IL16 (interleukin 16)
- LCP2 (lymphocyte cytosolic protein 2)
- GPR65 (G protein-coupled receptor 65)
- SIT1 (signaling threshold regulating transmembrane adaptor 1)
- CD1C (CD1c molecule)
- ITGB2 (integrin subunit beta 2)
- ITGAL (integrin subunit alpha L)
- CD53 (CD53 molecule)
- NCKAP1L (NCK associated protein 1 like)
- SELL (selectin L)
- TRBV7-2 (T cell receptor beta variable 7-2)
- NCR3 (natural cytotoxicity triggering receptor 3)
- CD6 (CD6 molecule)
- ARHGAP25 (Rho GTPase activating protein 25)
- MYO1G (myosin IG)
- BIN2 (bridging integrator 2)
- CXorf65 (chromosome X open reading frame 65)
- FGR (FGR proto-oncogene, Src family tyrosine kinase)
- SIRPG (signal regulatory protein gamma)
- RASAL3 (RAS protein activator like 3)
- CD2 (CD2 molecule)
- CD1E (CD1e molecule)
- SNX20 (sorting nexin 20)
- TRBC1 (T cell receptor beta constant 1)
- TRGV2 (T cell receptor gamma variable 2)
- PTPRCAP (protein tyrosine phosphatase receptor type C associated protein)
- CD1B (CD1b molecule)
- GPR174 (G protein-coupled receptor 174)
- TBX21 (T-box transcription factor 21)
- ARHGAP9 (Rho GTPase activating protein 9)
- ICOS (inducible T cell costimulator)
- GIMAP5 (GTPase, IMAP family member 5)
- AOAH (acyloxyacyl hydrolase)
- PSTPIP1 (proline-serine-threonine phosphatase interacting protein 1)
- THEMIS (thymocyte selection associated)
- SLA (Src like adaptor)
- LCK (LCK proto-oncogene, Src family tyrosine kinase)
- NKG7 (natural killer cell granule protein 7)
- SH2D1A (SH2 domain containing 1A)
- RAG2 (recombination activating 2)
- TRAC (T cell receptor alpha constant)
- GMFG (glia maturation factor gamma)
- IL2RG (interleukin 2 receptor subunit gamma)
- TAGAP (T cell activation RhoGTPase activating protein)
- JAML (junction adhesion molecule like)
- ACAP1 (ArfGAP with coiled-coil, ankyrin repeat and PH domains 1)
- ITGB7 (integrin subunit beta 7)
- TRAF3IP3 (TRAF3 interacting protein 3)
- SLAMF6 (SLAM family member 6)
- TRBC2 (T cell receptor beta constant 2)
- TRBV20-1 (T cell receptor beta variable 20-1)
- PRF1 (perforin 1)
- CD28 (CD28 molecule)
- GZMB (granzyme B)
- CD244 (CD244 molecule)
- TBC1D10C (TBC1 domain family member 10C)
- S1PR4 (sphingosine-1-phosphate receptor 4)
- CORO1A (coronin 1A)
- CD3G (CD3 gamma subunit of T-cell receptor complex)
- SELPLG (selectin P ligand)
- GZMK (granzyme K)
- PTPRC (protein tyrosine phosphatase receptor type C)
- RNASE6 (ribonuclease A family member 6)
- GIMAP1 (GTPase, IMAP family member 1)
- UHRF1 (ubiquitin like with PHD and ring finger domains 1)
- TRAT1 (T cell receptor associated transmembrane adaptor 1)
- TRGC2 (T cell receptor gamma constant 2)
- CST7 (cystatin F)
- TNFSF8 (TNF superfamily member 8)
- LYST (lysosomal trafficking regulator)
- UBASH3A (ubiquitin associated and SH3 domain containing A)
- TTC24 (tetratricopeptide repeat domain 24)
- CD1A (CD1a molecule)
- GRAP2 (GRB2 related adaptor protein 2)
- CD300A (CD300a molecule)
- GZMA (granzyme A)
- TIPE2 (TNF alpha induced protein 8 like 2)
- SASH3 (SAM and SH3 domain containing 3)
- CXCR3 (C-X-C motif chemokine receptor 3)
- P2RY8 (P2Y receptor family member 8)
- SLAMF1 (signaling lymphocytic activation molecule family member 1)
- LTB (lymphotoxin beta)
- ARHGAP30 (Rho GTPase activating protein 30)
- CD8B (CD8 subunit beta)
- DOK2 (docking protein 2)
- ELOVL4 (ELOVL fatty acid elongase 4)
- ALOX5AP (arachidonate 5-lipoxygenase activating protein)
- CD96 (CD96 molecule)
- TMC8 (transmembrane channel like 8)
- CCR2 (C-C motif chemokine receptor 2)
- CD3E (CD3 epsilon subunit of T-cell receptor complex)
- ZAP70 (zeta chain of T cell receptor associated protein kinase 70)
- WAS (WASP actin nucleation promoting factor)
- CD52 (CD52 molecule)
- SMPD3 (sphingomyelin phosphodiesterase 3)
- GZMH (granzyme H)
- RAG1 (recombination activating 1)
- CYTH4 (cytohesin 4)
- P2RY10 (P2Y receptor family member 10)
- CD247 (CD247 molecule)
- CD5 (CD5 molecule)
- CD3D (CD3 delta subunit of T-cell receptor complex)
- GIMAP7 (GTPase, IMAP family member 7)
- SH3TC1 (SH3 domain and tetratricopeptide repeats 1)
- EVI2B (ecotropic viral integration site 2B)
- CCR5 (C-C motif chemokine receptor 5)
